# positive regulation of cardiac muscle fiber development (GO:0055020)

Organism: Homo sapiens
Source: miEAA, GO Annotations indirect mature

microRNAs (1):
- hsa-let-7i-5p
